Organism: Mus musculus
Source: Mouse Genome Informatics, Mammalian Phenotype annotations of single-gene genotypes

Genes whose perturbation gives this phenotype (4):
- Ift88 (intraflagellar transport 88): Ift88<Tg737Rpw>/Ift88<Tg737Rpw> PMID:12701101
- Sostdc1 (sclerostin domain containing 1): Sostdc1<tm1Nit>/Sostdc1<tm1Nit> PMID:16179481
- Sp6 (trans-acting transcription factor 6): Sp6<tm1.1Ibmm>/Sp6<tm1.1Ibmm> PMID:18297738
- Wnt10a (WNT family member 10A): Wnt10a<tm1.1(KOMP)Vlcg>/Wnt10a<tm1.1(KOMP)Vlcg> PMID:25629078; Wnt10a<tm1.1Smr>/Wnt10a<tm1.1Smr> PMID:28589954

Phenotype: supernumerary molars
increased number of the most posterior teeth located on either side of the jaw, and characterized by a large crown and broad chewing surface
Identifier: MP:0010773
Synonyms: increased molar number
Parent terms: is a abnormal molar morphology; is a supernumerary teeth
